GO term: positive regulation of mRNA splicing, via spliceosome
Species: Gallus gallus
Database: Gene Ontology annotations
Description: Any process that activates or increases the rate or extent of mRNA splicing via a spliceosomal mechanism.
Identifier: GO:0048026
Synonyms: positive regulation of nuclear mRNA splicing, via spliceosome; up regulation of nuclear mRNA splicing, via spliceosome; up-regulation of nuclear mRNA splicing, via spliceosome; upregulation of nuclear mRNA splicing, via spliceosome
Parent terms: is a positive regulation of RNA splicing; is a regulation of mRNA splicing, via spliceosome; is a positive regulation of mRNA processing
Regulates: positively regulates mRNA splicing, via spliceosome
Aspect: biological process
Evidence codes: IEA electronic annotation

Genes annotated directly: involved in, IEA (7):
NUP98 RPS6KB1 SNW1 TRA2B THRAP3 CELF4 PRDX6
